# structural constituent of synapse

Organism: Sus scrofa
Source: Gene Ontology annotations
Aspect: molecular function
Evidence codes: IBA biological aspect of ancestor

The action of a molecule that contributes to the structural integrity of a synapse.

Genes annotated directly (1):
- SPTBN2 (spectrin beta, non-erythrocytic 2): enables, IBA

Further genes annotated to more specific terms (17):
- ACTB (actin beta)
- ACTBL2 (actin beta like 2)
- ACTE1 (actin epsilon 1)
- ACTL8 (actin like 8)
- BSN (bassoon presynaptic cytomatrix protein)
- DLG1 (discs large MAGUK scaffold protein 1)
- DLG2 (discs large MAGUK scaffold protein 2)
- ERC1 (ELKS/RAB6-interacting/CAST family member 1)
- ERC2 (ELKS/RAB6-interacting/CAST family member 2)
- INA (internexin neuronal intermediate filament protein alpha)
- MPP2 (MAGUK p55 scaffold protein 2)
- NEFH (neurofilament heavy chain)
- NEFL (neurofilament light chain)
- RIMS1 (regulating synaptic membrane exocytosis 1)
- RIMS3 (regulating synaptic membrane exocytosis 3)
- SHANK1 (SH3 and multiple ankyrin repeat domains 1)
- TANC2 (tetratricopeptide repeat, ankyrin repeat and coiled-coil containing 2)

Identifier: GO:0098918
Parent terms: is a structural molecule activity
Child terms with annotated genes: structural constituent of presynaptic active zone (5); structural constituent of postsynapse (13)
